Relations of Homo sapiens PATL2 in curated interaction databases, through Pathway Commons

PATL2 interacts with DNAH5 (IntAct/BioGRID) [PMID 30021884]; LSM1 (IntAct) [PMID 20584987]; LSM4 (IntAct) [PMID 20584987]; RRBP1 (IntAct/BioGRID) [PMID 30021884]; XRN1 (IntAct) [PMID 20584987].